Gene list: duoxa1
Organism: Homo sapiens
Source: Harmonizome dataset GeneRIF Biological Term Annotations
Set type: biological term
Association: gene-biological term associations from literature-supported statements describing functions of genes
Measurement: association by literature curation
dual oxidase maturation factor 1. Dual oxidases DUOX1 and DUOX2 are NADPH oxidases which are involved in hydrogen peroxide production necessary for thyroid hormonogenesis. They form a heterodimer with specific maturation factors DUOXA1 and DUOXA2, respectively, which is essential for the maturation and function of the DUOX enzyme complexes. This gene encodes the DUOX1 activator or maturation factor DUOXA1. Rat studies identified a bidirectional promoter which controls the transcription of the DUOX1 and DUOXA1 genes. This protein is cotransported to the cell surface when coexpressed with DUOX1 and is retained in the endoplasmic reticulum when expressed without DUOX1 protein. The expression of this gene or the DUOX1 gene is not suppressed by thyroglobulin (Tg), a macromolecular precursor in thyroid hormone synthesis, while the expression of the DUOX2 and DUOXA2 are significantly suppressed by the Tg. This protein is also a p53-regulated neurogenic factor involved in p53 dependent neuronal differentiation. Multiple alternatively spliced transcript variants encoding different isoforms have been found for this gene. [provided by RefSeq, Jan 2013] (NCBI Entrez Gene Database, 90527)

Genes (2):
CDKN1A, DUOXA1
